Organism: Homo sapiens
Source: Enrichr library BioPlex 2017
Set type: proteins that physically interact with the named protein or belong to its complex
Resource: http://bioplex.hms.harvard.edu/

Genes (50):
- MRPL51 (mitochondrial ribosomal protein L51)
- MRPL9 (mitochondrial ribosomal protein L9)
- MRPL35 (mitochondrial ribosomal protein L35)
- MRPL55 (mitochondrial ribosomal protein L55)
- MRPS30 (mitochondrial ribosomal protein S30)
- MRPL3 (mitochondrial ribosomal protein L3)
- MRPL27 (mitochondrial ribosomal protein L27)
- MRPL12 (mitochondrial ribosomal protein L12)
- MRPL22 (mitochondrial ribosomal protein L22)
- MRPL40 (mitochondrial ribosomal protein L40)
- MRPL18 (mitochondrial ribosomal protein L18)
- MRPL49 (mitochondrial ribosomal protein L49)
- MRPS18A (mitochondrial ribosomal protein S18A)
- MRPL30 (mitochondrial ribosomal protein L30)
- MRPL43 (mitochondrial ribosomal protein L43)
- GATC (glutamyl-tRNA amidotransferase subunit C)
- MRPL39 (mitochondrial ribosomal protein L39)
- MALSU1 (mitochondrial assembly of ribosomal large subunit 1)
- MRPL11 (mitochondrial ribosomal protein L11)
- MRPL24 (mitochondrial ribosomal protein L24)
- MRPL34 (mitochondrial ribosomal protein L34)
- MRPL50 (mitochondrial ribosomal protein L50)
- MRPL41 (mitochondrial ribosomal protein L41)
- MRPL38 (mitochondrial ribosomal protein L38)
- GADD45GIP1 (GADD45G interacting protein 1)
- MRPL21 (mitochondrial ribosomal protein L21)
- MRPL17 (mitochondrial ribosomal protein L17)
- MRPL15 (mitochondrial ribosomal protein L15)
- MRPL44 (mitochondrial ribosomal protein L44)
- MRPL4 (mitochondrial ribosomal protein L4)
- MRPL33 (mitochondrial ribosomal protein L33)
- MRPL10 (mitochondrial ribosomal protein L10)
- MRPL32 (mitochondrial ribosomal protein L32)
- MRPL19 (mitochondrial ribosomal protein L19)
- MRPL16 (mitochondrial ribosomal protein L16)
- MRPL28 (mitochondrial ribosomal protein L28)
- MRM3 (mitochondrial rRNA methyltransferase 3)
- MRPL2 (mitochondrial ribosomal protein L2)
- SIRT3 (sirtuin 3)
- MRPL1 (mitochondrial ribosomal protein L1)
- MRPL58 (mitochondrial ribosomal protein L58)
- MRPL20 (mitochondrial ribosomal protein L20)
- NGRN (neugrin, neurite outgrowth associated)
- MRPL47 (mitochondrial ribosomal protein L47)
- MRPL45 (mitochondrial ribosomal protein L45)
- MRPL13 (mitochondrial ribosomal protein L13)
- ACAA1 (acetyl-CoA acyltransferase 1)
- MRPL46 (mitochondrial ribosomal protein L46)
- MRPL57 (mitochondrial ribosomal protein L57)
- MRPL48 (mitochondrial ribosomal protein L48)

Set: MRPL42
